Organism: Homo sapiens
Source: DSigDB
Evidence: ChEMBL activity

Targets (2):
- ALDH1A1 (aldehyde dehydrogenase 1 family member A1): Potency 794.3 nM
- MAPT (microtubule associated protein tau): Potency 25118.9 nM

Compound: S-[2-(2-methylanilino)-2-oxoethyl] carbamothioate
